Organism: Rattus norvegicus
Source: Rat Genome Database disease ontology annotations
Evidence codes: IDA direct assay; IGI genetic interaction; IMP mutant phenotype; ISO sequence orthology

Genes annotated directly (11):
- Hcn1<em1Kyo>: IGI PMID:32507787
- Hnmt (histamine N-methyltransferase): ISO PMID:18543121
- Gstp1 (glutathione S-transferase pi 1): ISO from CTD PMID:18215156
- Aspa<em34Kyo>: IGI PMID:32507787
- Gabra1 (gamma-aminobutyric acid type A receptor subunit alpha 1): ISO from CTD PMID:15765150
- Dnajc13 (DnaJ heat shock protein family (Hsp40) member C13): ISO from ClinVar PMID:24218364
- Drd3 (dopamine receptor D3): ISO PMID:16650084 | treatment, IDA PMID:26459182
- Kcnn2<Trdk>: IMP PMID:28917524
- Myo6 (myosin VI): ISO from ClinVar PMID:12687499
- Lingo1 (leucine rich repeat and Ig domain containing 1): ISO from CTD PMID:19182806
- Kcnn2 (potassium calcium-activated channel subfamily N member 2): IMP PMID:28917524

Genes annotated directly: ISO from ClinVar (16):
Abca13, Capn6, Fam228b, Ftl1, Gabrr2, Gemin5, Kcnh8, Ms4a14, Or5k17, Or5k3, Or6c1h, Pla2g3, Tenm4, Tgm4, Tmem230, Trpc3

Shown not to apply (2):
- Hnmt : no association, ISO PMID:19773194
- Mapt (microtubule-associated protein tau): no association, ISO PMID:22911817

Further genes annotated to more specific terms (35):
- Abca4 (ATP binding cassette subfamily A member 4)
- Adcy5 (adenylate cyclase 5)
- Aff2 (ALF transcription elongation factor 2)
- Atp1a3 (ATPase Na+/K+ transporting subunit alpha 3)
- Atp7b (ATPase copper transporting beta)
- Col6a3 (collagen type VI alpha 3 chain)
- Dhx37 (DEAH-box helicase 37)
- Ebf3 (EBF transcription factor 3)
- Ercc4 (ERCC excision repair 4, endonuclease catalytic subunit)
- Eya1 (EYA transcriptional coactivator and phosphatase 1)
- Fus (Fus RNA binding protein)
- Gli2 (GLI family zinc finger 2)
- Hcn2 (hyperpolarization activated cyclic nucleotide gated potassium and sodium channel 2)
- Immt (inner membrane mitochondrial protein)
- Itpr1 (inositol 1,4,5-trisphosphate receptor, type 1)
- Kdm6a (lysine demethylase 6A)
- Kmt2d (lysine methyltransferase 2D)
- Magel2 (MAGE family member L2)
- Morc2 (MORC family CW-type zinc finger 2)
- Pdzd4 (PDZ domain containing 4)
- Pnpla6 (patatin like domain 6, lysophospholipase)
- Scn4a (sodium voltage-gated channel alpha subunit 4)
- Shank3 (SH3 and multiple ankyrin repeat domains 3)
- Spg11 (SPG11 vesicle trafficking associated, spatacsin)
- Spop (speckle type BTB/POZ protein)
- Sptbn2 (spectrin, beta, non-erythrocytic 2)
- Stxbp1 (syntaxin binding protein 1)
- Th (tyrosine hydroxylase)
- Tll2 (tolloid-like 2)
- Trio (trio Rho guanine nucleotide exchange factor)
- Tspear (thrombospondin-type laminin G domain and EAR repeats)
- Vps13a (vacuolar protein sorting 13 homolog A)
- Wfs1 (wolframin ER transmembrane glycoprotein)
- Zfyve26 (zinc finger FYVE-type containing 26)
- Znf865 (zinc finger protein 865)

Disease: essential tremor
A movement disorder that causes involuntary tremors, especially in the hands. It occurs alone without other neurological signs and symptoms.
Identifier: DOID:4990
Synonyms: benign essential tremor; benign essential tremors; essential tremors; familial tremor; familial tremors; hereditary essential tremor
Parent terms: is a Tremor
Child terms with annotated genes: essential tremor 6 (2); essential tremor 1 (33); essential tremor 4 (1); essential tremor 5 (1)
